Organism: Saccharomyces cerevisiae S288C
Source: Saccharomyces Genome Database phenotype annotations

Genes whose perturbation gives this phenotype (1):
- COF1 (cofilin): conditional, classical genetics, elevated temperature (37°C), accumulation of the FM4-64 is indicative of transport defect from the plasma membrane to endosomes PMID:22553351

Phenotype: chemical compound accumulation: increased (FM 4-64 dye)
Parent terms: is a chemical compound accumulation: increased
